spermine metabolic process
Homo sapiens, Gene Ontology annotations

The chemical reactions and pathways involving spermine, a polybasic amine found in human sperm, in ribosomes and in some viruses, which is involved in nucleic acid packaging. Synthesis is regulated by ornithine decarboxylase which plays a key role in control of DNA replication.

Identifier: GO:0008215
Synonyms: spermine metabolism
Parent terms: is a polyamine metabolic process
Child terms with annotated genes: spermine biosynthetic process (4); spermine catabolic process (2)
Aspect: biological process
Evidence codes: IEA electronic annotation

Genes annotated directly (1):
- PAOX (polyamine oxidase): involved in, IEA

Further genes annotated to more specific terms (5):
- AMD1 (adenosylmethionine decarboxylase 1)
- ODC1 (ornithine decarboxylase 1)
- SMOX (spermine oxidase)
- SRM (spermidine synthase)
- SMS (spermine synthase)
